Olmsted Syndrome 2
Rattus norvegicus, Rat Genome Database disease ontology annotations

Mutilating hyperkeratotic skin lesions, primarily on the palms and soles, but also extending onto dorsal surfaces of the hands and feet and distal extremities, caused by heterozygous mutation in the PERP gene on chromosome 6q23. (OMIM)

Identifier: DOID:9008575
Synonyms: mutilating palmoplantar keratoderma with periorificial keratotic plaques 2; OLMS2; PPKM2
Parent terms: is a mutilating palmoplantar keratoderma with periorificial keratotic plaques
Evidence codes: ISO sequence orthology

Genes annotated directly (1):
- Perp (p53 apoptosis effector related to PMP22): ISO from ClinVar; ISO from OMIM
